Gene set: Wilms' tumor
Species: Homo sapiens
Database: Enrichr library Rare Diseases GeneRIF Gene Lists
Set type: genes associated with a disease
Resource: https://www.ncbi.nlm.nih.gov/gene/about-generif

Genes (104):
IL6, PAX2, PAX8, PAWR, PTEN, TP73, BRCA1, NPHS1, RB1, TRB, SMARCB1, CTNNBIP1, PDGFRB, PIK3CA, CTR9, BDNF, CCN2, VEGFA, LAMB2, E2F3, IDH1, AKT1, SIX1, NCAM1, EWSR1,
HIF1A, AR, MET, ZNF224, HSPA5, SIX2, IGF1R, SLC67A1, CDH1, H19, SALL4, TERT, SOSTDC1, MTHFR, PALB2, NPHS2, AMER1, DIS3L2, TP63, MIR21, KCNQ1OT1, CEBPA, KCNQ1, PAX5, TP53,
SYNPO, WT1, DROSHA, CRABP2, NPM1, EGFR, DGCR8, CDC73, KRAS, WT1-AS, NKX2-1, ESR1, FBXW7, CYP19A1, BASP1, MUC16, IDO1, KIT, HACE1, DNMT3A, FLT3, BIRC5, SRY, IGF1, CDKN1C,
APC, LIN28B, IGF2, BRCA2, PHOX2B, CCN3, CITED1, GPC3, PAX6, PROM1, DICER1, STAT1, MYCN, ABCB1, PODXL, PRRG4, CTCF, ERBB2, BRAF, STAT3, CDKN2A, TGFB1, CTNNB1, RASSF1, EZH2,
SLC2A1, CCND1, POU6F2, WTAP
